# somatic gonad development variant

Organism: Caenorhabditis elegans
Source: WormBase phenotype annotations
Further genes annotated only to more specific terms: 327

Any variation in the progression of the components of the gonad that are separate from the germline proper over time from its formation to its mature structure compared to control (Wormatlas).

Genes whose perturbation gives this phenotype (29):
- C33D12.17 (ncRNA): (allele) WBPaper00032309
- cdk-4 (Cyclin-dependent kinase 4 homolog): (RNAi) WBPaper00026839
- ceh-22 (Homeobox domain-containing protein;Homeobox protein ceh-22): (RNAi) WBPaper00027082
- ceh-31 (Homeobox protein ceh-31): (allele) WBPaper00032309
- cki-1 (Cyclin-dependent kinase inhibitor 1): (RNAi) WBPaper00026839
- cki-2 (Cyclin-dependent kinase inhibitor domain-containing protein): (RNAi) WBPaper00026839
- cog-1 (Homeobox domain-containing protein): (allele) WBPaper00005610
- cyd-1 (G1/S-specific cyclin-D): (allele) WBPaper00026839; (RNAi) WBPaper00026839
- cye-1 (G1/S-specific cyclin-E): (RNAi) WBPaper00026839
- dpl-1 (Transcription factor dpl-1): (RNAi) WBPaper00026839
- efl-1 (E2F/DP family winged-helix DNA-binding domain-containing protein): (RNAi) WBPaper00026839
- egl-32: (allele) WB:WBVar00089289
- egl-43 (Zinc finger protein egl-43): (RNAi) WBPaper00045833
- fos-1 (Transcription factor fos-1): (RNAi) WBPaper00045833
- fzr-1 (Fizzy-related protein homolog): (RNAi) WBPaper00005137
- gon-11: (allele) WB:WBVar00142876
- gon-3: (allele) WB:WBVar00144871
- gon-4 (GON-4-like protein): (RNAi) WBPaper00026839
- gon-5: (allele) WB:WBVar00604180
- gon-6: (allele) WB:WBVar00604181
- hda-1 (Histone deacetylase 1): (RNAi) WBPaper00005214
- let-610: (allele) WBPaper00002829
- lin-9 (Protein lin-9): (allele) WBPaper00004314
- mig-5 (Segment polarity protein dishevelled homolog mig-5): (RNAi) WBPaper00029120
- mom-5 (Protein mom-5): (RNAi) WBPaper00029120
- nhr-25 (Nuclear hormone receptor family member nhr-25): (RNAi) WBPaper00004124
- R03C1.6 (ncRNA): (allele) WBPaper00005610
- top-3A (DNA topoisomerase 3): (RNAi) WBPaper00004118
- unc-53 (Adapter protein unc-53;Calponin-homology (CH) domain-containing protein): (allele) WB:WBVar00143183

Identifier: WBPhenotype:0000399
Parent terms: is a gonad development variant
Child terms with annotated genes: non reflexed gonad arms (6); somatic gonad primordium development defective (4); distal tip cell development variant (24); spermatheca development variant (7); oocyte septum formation variant (168); extra gonad arms (10); somatic gonad precursor symmetrical sisters (10); extra gonadal sheath cells (1); fewer gonadal sheath cells (1); no anchor cell (8); male somatic gonad development variant (131); missing gonad arms (10)
